# PMC7538181 F3

Organism: Homo sapiens
Source: Enrichr library PFOCR Pathways 2023
Set type: genes read from a pathway figure of a published paper
Resource: https://pfocr.wikipathways.org/

Genes (17):
BACH2, KRAS, BCL6, CDKN1A, HHEX, CDKN2A, CBL, FOXO1, C2, BCR, CD40, SKI, MYC, TLE3, IL21, BCL2, IRF4

Study: PMC7538181
